Hereditary Congenital Hypopigmented and Hyperpigmented Macules
Rattus norvegicus, Rat Genome Database disease ontology annotations

Identifier: DOID:9007495
Synonyms: Congenital hypomelanotic and hypermelanotic macules; hypo- and hypermelanotic cutaneous macules-retarded growth-intellectual disability syndrome; Westerhof-Beemer-Cormane syndrome
Parent terms: is a pigmentation disease
Evidence codes: ISO sequence orthology

Genes annotated directly (1):
- Kitlg (KIT ligand): ISO from ClinVar PMID:24033266
